histone H3K56 acetyltransferase activity
Schizosaccharomyces pombe, Gene Ontology annotations

Catalysis of the reaction: acetyl-CoA + histone H3 L-lysine (position 56) = CoA + histone H3 N6-acetyl-L-lysine (position 56).

Identifier: GO:0032931
Synonyms: histone acetylase activity (H3-K56 specific); histone acetyltransferase activity (H3-K56 specific); histone H3-K56 acetyltransferase activity; histone lysine N-acetyltransferase activity (H3-K56 specific)
Parent terms: is a histone H3 acetyltransferase activity
Aspect: molecular function
Evidence codes: IBA biological aspect of ancestor; IDA direct assay

Genes annotated directly (1):
- rtt109 (histone lysine acetyltransferase Rtt109): enables, IDA (has input hht1) PMID:17369611; IDA (has input hht3) PMID:17369611; IDA (has input hht2) PMID:17369611; IDA PMID:17690098; 2 more
